Organism: Mus musculus
Source: Gene Ontology annotations
Aspect: biological process
Evidence codes: IEA electronic annotation; IEP expression pattern; IMP mutant phenotype; ISO sequence orthology

Genes annotated directly (10):
- Bax (BCL2-associated X protein): acts upstream of or within, IMP (results in development of hypothalamus periventricular zone) PMID:15342910
- Bloc1s6 (biogenesis of lysosomal organelles complex-1, subunit 6, pallidin): acts upstream of or within, IMP PMID:30498428 | involved in, IMP PMID:30498428
- Ctnnb1 (catenin beta 1): involved in, IMP PMID:32868762
- Gsx1 (GS homeobox 1): acts upstream of or within, IMP (results in development of hypothalamus) PMID:8631293
- Nkx2-1 (NK2 homeobox 1): involved in, IMP PMID:32868762
- Nkx2-6 (NK2 homeobox 6): involved in, IEP PMID:9621431
- Rab3gap1 (RAB3 GTPase activating protein subunit 1): involved in, ISO
- Rax (retina and anterior neural fold homeobox): acts upstream of or within, IMP (results in development of suprachiasmatic nucleus) PMID:925203
- Sox3 (SRY (sex determining region Y)-box 3): involved in, IMP PMID:14981518
- Uqcrq (ubiquinol-cytochrome c reductase, complex III subunit VII): involved in, IEP PMID:16901643

Genes annotated directly: involved in, IEA (4):
Srd5a2 Ncoa1 Crh Grin3a

Further genes annotated to more specific terms (16):
Plxna3, Plxna1, Hap1, Pou3f2, Nhlh2, Prdm13, Prop1, Ubb, Ndnf, Otp, Sema3e, Sema3a, Foxb1, Nrp1, Pitx2, Nrp2

GO term: hypothalamus development
The progression of the hypothalamus region of the forebrain, from its initial formation to its mature state.
Identifier: GO:0021854
Parent terms: is a animal gross anatomical part developmental process; part of diencephalon development; part of limbic system development
Child terms with annotated genes: hypothalamus cell migration (9); hypothalamus cell differentiation (14)
